# Lymphoma, T-Cell, Cutaneous

Organism: Homo sapiens
Source: DisGeNET, all sources
Class: Neoplastic Process

Score 0.3 or more (23):
- CTLA4 (cytotoxic T-lymphocyte associated protein 4)
- CD28 (CD28 molecule)
- TP53 (tumor protein p53)
- FAS (Fas cell surface death receptor)
- CDKN2A (cyclin dependent kinase inhibitor 2A)
- PLCG1 (phospholipase C gamma 1)
- STAT5B (signal transducer and activator of transcription 5B)
- IRF4 (interferon regulatory factor 4)
- MCL1 (MCL1 apoptosis regulator, BCL2 family member)
- NFKB2 (nuclear factor kappa B subunit 2)
- BAX (BCL2 associated X, apoptosis regulator)
- ZEB1 (zinc finger E-box binding homeobox 1)
- MIR22 (microRNA 22)
- RHOA (ras homolog family member A)
- ATM (ATM serine/threonine kinase)
- BRAF (B-Raf proto-oncogene, serine/threonine kinase)
- DNMT3A (DNA methyltransferase 3 alpha)
- FGFR3 (fibroblast growth factor receptor 3)
- PRKCQ (protein kinase C theta)
- TNFAIP3 (TNF alpha induced protein 3)
- ARID1A (AT-rich interaction domain 1A)
- CTCF (CCCTC-binding factor)
- CARD11 (caspase recruitment domain family member 11)

Score 0.1 to 0.3 (8):
BCL2, TNFRSF8, CCR4, IL15, STAT3, TRBV20OR9-2, TNFRSF1B, HDAC9

Score below 0.1, mostly text-mined (336):
IL10, IL2, IL4, JAK3, IFNG, IL7, KIR3DL2, MIR155, IL17A, STAT5A, TOX, CDKN2B, CCR6, HDAC1, IL5, NOTCH1, SOAT1, CXCR4, FOXP3, CTNNB1, CCR10, IFNA1, IFNA13, IL2RA, IL16,
ISG20, ITGAM, ITGB2, JAK1, JUNB, MDM2, RARA, CCL20, TNF, CD164, XPR1, TSPYL2, CTAGE1, NAV3, DNER, IL31, MIR150, MIR203A, MIR205, AKT1, BIN1, ANG, RUNX3, CBL, CD40LG,
CD47, CCR3, DPP4, ATN1, EZH2, FKBP4, FOS, GATA3, IL1A, IL1B, IL6, CXCL8, IL13, CXCL10, MUC1, MYC, NFKB1, NRAS, OPRM1, PAK1, PIK3CA, PIK3CB, PIK3CD, PIK3CG, MAPK3,
PTPN6, RAD23B, SATB1, STAT4, STAT6, SYCP1, TRB, TRG, TRGC1, TGFB1, THBS1, VEGFA, TP63, CFLAR, SOCS3, HDAC6, BRD4, SAMHD1, TRBV16, TRBV7-9, TRBC1, ERVW-1, IL22, AHI1, CTDSP1,
SCPEP1, PPP1R2C, IL17F, THEMIS, TARP, H3P10, JAG1, ANXA5, BIRC5, APOC3, FASLG, ASS1, CCND1, BCL6, BCL7A, BLK, CASP1, CASP3, CASP9, CCND2, CD5, MS4A1, CD22, CD80, CD40,
CD44, CDK2, CDKN1B, CDKN1C, CHI3L1, CCR7, CSF2, CUX1, DECR1, DEFB4A, DNMT1, EPHA4, FKBP5, FOXO3, FLG, FLT4, FOSB, FOSL2, FTH1, GATA6, CXCR3, GSTM1, GTF2H4, HDAC2, HLA-C,
HLA-DQB1, HLA-DRB1, HMGB1, NR4A1, HSP90AA1, ICAM3, IFNA2, IKBKB, IL2RG, IL3RA, IL9, TNFRSF9, IL18, IDO1, ITGB7, JAK2, JUN, JUND, KIT, KRAS, LAIR2, LCK, LGALS1, LGALS9, LTA,
MBL2, MDM4, MIA2, MGMT, CXCL9, MT1E, MTAP, NCAM1, NFATC1, NTS, NTSR1, OAS3, PAEP, PRKN, PCM1, PDGFRA, PGF, ABCB1, PIM1, PKM, PLK1, PLS3, PTEN, PTH, PTGS2,
PTPN11, PTPRC, PTPRG, PVR, RAC1, RAG1, RAG2, RB1, REG1A, RELB, RPE65, RRM2, S100A7, CCL17, CCL18, CCL21, CCL22, SDC4, SELL, SELPLG, PMEL, SST, STAT1, STAT2, AURKA,
MAP3K7, CNTN2, PPP1R11, TDO2, THBS4, TP73, CRISP2, NR2C2, TRAF2, TWIST1, TNFSF4, UVRAG, ZNF195, NCOA1, SOCS1, TNFSF10, TNFSF9, HDAC3, ARHGEF7, USP2, IL32, STK17B, SART3, SUPT7L, DLEU1,
CCL26, CIB1, MRPL28, POSTN, CD226, CCL27, SUB1, RAB40B, CKAP4, PSIP1, SIRT2, TPX2, PDCD11, ARC, DICER1, SIRT1, CADM1, POT1, SND1, BBC3, IL17B, DROSHA, NXT1, PYCARD, CD274,
IL19, TBX21, IL20, ASCC1, HDAC7, GDE1, BCL11A, SOX18, KRT20, CHFR, HDAC8, MYDGF, TIGAR, NLN, PREX1, IL22RA1, IL21, NFKBIZ, IL25, BCL11B, MUL1, HM13, TXNDC5, LBH, ARHGAP24,
ASCC2, SPZ1, HAVCR2, TSLP, OPN4, GNG8, FCRL3, APOA5, GTSF1, H4C16, IL31RA, CARMIL2, CBLL2, PRSS55, CXCL17, MALAT1, MIRLET7I, MIR122, MIR126, MIR200B, MIR200C, MIR21, MIR214, MIR223, MIR337,
KIR2DS2, DEFB4B, MIR711, MIR4433A, ERVK-20, ERVK-18, ERVK-32, LINC02605, H3P9, H3P42, H3P40

UMLS: C0079773
